Organism: Arabidopsis thaliana
Source: Gene Ontology annotations
Aspect: biological process
Evidence codes: IMP mutant phenotype

Genes annotated directly (1):
- RTFL18 (ROTUNDIFOLIA like 18): acts upstream of or within, IMP PMID:22112938

GO term: socket cell differentiation
The process in which a relatively unspecialized cell acquires specialized features of a socket cell, a shoot epidermal cell that surrounds a trichome and provides its support.
Identifier: GO:0090437
Parent terms: is a plant epidermal cell differentiation; part of plant epidermis development
